Phenotype: B-cell lymphoma
Species: Homo sapiens
Database: Human Phenotype Ontology gene annotations
Description: A type of lymphoma that originates in B-cells.
Identifier: HP:0012191
Synonyms: B cell lymphoma
Parent terms: is a Non-Hodgkin lymphoma

Genes with this phenotype in their diseases (24):
- DIAPH1 (diaphanous related formin 1): Progressive microcephaly-seizures-cortical blindness-developmental delay syndrome (ORPHA:477814, occasional)
- MAGT1 (magnesium transporter 1): X-linked immunodeficiency with magnesium defect, Epstein-Barr virus infection and neoplasia (OMIM:300853, 4/4)
- CASP10 (caspase 10): Autoimmune lymphoproliferative syndrome (ORPHA:3261, occasional)
- RASGRP1 (RAS guanyl releasing protein 1): immunodeficiency 64 (OMIM:618534, 2/2)
- IKZF3 (IKAROS family zinc finger 3): immunodeficiency 84 (OMIM:619437, 2/3)
- FAS (Fas cell surface death receptor): Autoimmune lymphoproliferative syndrome (ORPHA:3261, occasional)
- BCL10 (BCL10 immune signaling adaptor): MALT lymphoma (ORPHA:52417, very frequent)
- ATM (ATM serine/threonine kinase): Mantle cell lymphoma (ORPHA:52416, very frequent)
- PIK3R1 (phosphoinositide-3-kinase regulatory subunit 1): immunodeficiency 36 with lymphoproliferation (OMIM:616005, very rare)
- SYK (spleen associated tyrosine kinase): immunodeficiency 82 with systemic inflammation (OMIM:619381, 2/6)
- FCHO1 (FCH and mu domain containing endocytic adaptor 1): immunodeficiency 76 (OMIM:619164, 1/5)
- IGH (immunoglobulin heavy locus): Mantle cell lymphoma (ORPHA:52416, very frequent); MALT lymphoma (ORPHA:52417, very frequent)
- FOXP1 (forkhead box P1): MALT lymphoma (ORPHA:52417, very frequent)
- STAT6 (signal transducer and activator of transcription 6): hyper-IgE syndrome 6, autosomal dominant, with recurrent infections (OMIM:620532, 1/16)
- ADA (adenosine deaminase): severe combined immunodeficiency, autosomal recessive, T cell-negative, B cell-negative, NK cell-negative, due to adenosine deaminase deficiency (OMIM:102700)
- CCND1 (cyclin D1): Mantle cell lymphoma (ORPHA:52416, very frequent)
- NFATC2 (nuclear factor of activated T cells 2): joint contractures, osteochondromas, and B-cell lymphoma (OMIM:620232, 1/1)
- FASLG (Fas ligand): Autoimmune lymphoproliferative syndrome (ORPHA:3261, occasional)
- ITK (IL2 inducible T cell kinase): lymphoproliferative syndrome 1 (OMIM:613011, 1/2)
- PTPRC (protein tyrosine phosphatase receptor type C): immunodeficiency 105 (OMIM:619924, 1/1)
- MALT1 (MALT1 paracaspase): MALT lymphoma (ORPHA:52417, very frequent)
- NBN (nibrin): Nijmegen breakage syndrome (ORPHA:647, occasional)
- ITPR3 (inositol 1,4,5-trisphosphate receptor type 3): immunodeficiency 133 (OMIM:621254, 1/1)
- BIRC3 (baculoviral IAP repeat containing 3): MALT lymphoma (ORPHA:52417, very frequent)
